Organism: Dictyostelium discoideum
Source: Gene Ontology annotations
Aspect: molecular function
Evidence codes: IBA biological aspect of ancestor; IEA electronic annotation; ISS sequence or structural similarity

Genes annotated directly (2):
- DDB_G0268718 (hypothetical protein): enables, IEA; IBA
- mettl1: enables, IEA; ISS; IBA

GO term: tRNA (guanine(46)-N7)-methyltransferase activity
Catalysis of the reaction: guanosine46 in tRNA + S-adenosyl-L-methionine = N7-methylguanosine46 in tRNA + S-adenosyl-L-homocysteine.
Identifier: GO:0008176
Synonyms: tRNA (guanine(46)-N7-)-methyltransferase activity; tRNA (guanosine(46)-N(7))-methyltransferase activity; tRNA (guanosine(46)-N7)-methyltransferase activity; tRNA (guanosine(46)-N7-)-methyltransferase activity
Parent terms: is a tRNA (guanine) methyltransferase activity
